Organism: Mus musculus
Source: Rat Genome Database disease ontology annotations
Evidence codes: IMP mutant phenotype

Genes annotated directly (2):
- Il10 (interleukin 10): IMP PMID:7593621
- Il6 (interleukin 6): treatment, IMP PMID:1381315

Disease: Shwartzman phenomenon
Hemorrhagic necrosis that was first demonstrated in rabbits with a two-step reaction, an initial local (intradermal) or general (intravenous) injection of a priming endotoxin (ENDOTOXINS) followed by a second intravenous endotoxin injection (provoking agent) 24 h later. The acute inflammation damages the small blood vessels. The following intravascular coagulation leads to capillary and venous THROMBOSIS and NECROSIS. Shwartzman phenomenon can also occur in other species with a single injection of a provoking agent, and during infections or pregnancy. Its susceptibility depends on the status of IMMUNE SYSTEM, coagulation, FIBRINOLYSIS, and blood flow.
Identifier: DOID:3825
Synonyms: Schwartzman Phenomenon; Schwartzman Reaction; Schwartzman reactions; Shwartzman reaction
Parent terms: is a vascular hemostatic disease; is a vasculitis
